Organism: Xenopus tropicalis
Source: Alliance of Genome Resources disease annotations
Evidence codes: IEA electronic annotation

Associated genes (2):
- eftud2 (elongation factor Tu GTP binding domain containing 2): implicated via orthology, IEA based on EFTUD2 (Hsa)
- fgfr2 (fibroblast growth factor receptor 2): implicated via orthology, IEA based on FGFR2 (Hsa), Fgfr2 (Mmu)

Further genes annotated to more specific terms (43):
fgfr3, myh4, foxi3, LOC101730386, blk, dhodh, lyn, LOC100495065, fyn, myh7b, lck, ednra, LOC101733045, specc1l, LOC100485637, LOC100495802, zswim6, myh8, frk, hck, myh13, src, tcof1, gja1, polr1b,
yes1, myh15, myh4l, fgr, myh3, LOC100495968, sf3b4, polr1c, tsr2, myh2, zic3, polr1a, LOC100495212, LOC100493121, myh7l, rps28, polr1d.2, sf3b2

Disease: Crouzon syndrome
A craniosynostosis that involves premature fusion of certain skull bones. This early fusion prevents the skull from growing normally and affects the shape of the head and face. The disease is associated with mutations in the FGFR2 gene.
Identifier: DOID:2339
Synonyms: CFD1; craniofacial dysarthroses; Craniofacial Dysarthrosis; craniofacial dysostoses; Craniofacial Dysostosis; Craniofacial Dysostosis Syndrome
Parent terms: is a craniosynostosis
Child terms with annotated genes: autosomal recessive craniometaphyseal dysplasia (1); Crouzon syndrome-acanthosis nigricans syndrome (1); Freeman-Sheldon syndrome (16); oblique facial clefting 1 (1); Mandibulofacial Dysostosis (25)
